Organism: Homo sapiens
Source: Enrichr library DepMap WG CRISPR Screens Broad CellLines 2019
Set type: genes whose CRISPR knockout reduces the fitness of a cancer cell line
Resource: https://depmap.org/

Genes (338):
ANKRD54 ARHGEF7 CDK8 CCR5 TEKT2 PCIF1 TADA2B CAND1 NCOA5 ARID3C KMT2D ACTR3 WDR59 ASPM COP1 VPS16 KMT2A KMT2B DHRS3 PARN CCDC85B GTF2H2 H6PD DNAJB6 NFE2
PFDN4 VAC14 TMEM101 FGD5 LIMS1 GON4L GPR179 HNRNPCL1 TNRC6B JOSD1 SH3BGRL3 SAP130 HTR7 TRIM9 PPHLN1 RAPGEF1 TEAD4 GOLGA2 OR2A1 RPL13A SAMD4A DPH1 TP63 JUNB VPS54
WDTC1 BTBD6 ADAT3 ZC3H3 CSDE1 EIF3K SCNM1 TBP NDUFB7 AMBRA1 PRP4K PRCC PIGX MTURN EME2 DDX39B FBXO11 NDUFC2 PRAMEF5 HCRTR1 NANOS3 ZNF638 YWHAZ ZNF593 CDK4
WBP1L MRPL24 HPS1 ITGB1 TIPARP COQ5 ISCA1 SMARCA4 SLC35D1 MARK2 TRAF2 EPC2 STX4 NDUFAF7 USHBP1 HAAO RBSN TESMIN AGAP2 PRSS50 MINDY1 TAF12 RPIA PRRX2 ADNP
DNAJC2 ASS1 ZFP36L2 LUC7L2 ATP5F1A SMTN RPL26L1 ITGA3 ABCG1 AK1 MMP28 CHKA ZDHHC24 VPS45 ZFP36L1 EPG5 DNAJA1 GJD4 HSD17B4 EPC1 TRMT6 CERS2 INTS12 HOXC6 EIF2AK4
ZNF619 NDUFS8 NDUFA9 TMEM127 QRICH1 NUP58 FOXD4L1 PRAMEF17 ZBTB7A LCN8 DROSHA NISCH ATP5PB CSH2 ENSA CCDC12 ZNF835 LLGL2 ST20 PALM UBE2O CCNF MED23 LCMT1 FBXW11
MAEA NAA30 ELOVL1 KCNK4 ARID3A VCPIP1 PSMF1 LAMTOR1 CORO1C AREL1 KLHDC4 LST1 DGCR8 PCNX3 RAPGEFL1 CMIP FOXD3 RAB11FIP3 YME1L1 TSC1 NIPAL2 KXD1 IFNA14 KRT6A IPO5
GLO1 WDR83OS MRPL44 SLBP TLK2 PRODH TEF TSC22D2 ASF1B NDUFS1 NXT1 ASPSCR1 CCDC144A ITGA7 PIGS DCAF6 TMED5 DPPA2 UBE2C CEP68 KIF20A MXRA7 APC SUZ12 NEMF
KRAS MEAF6 TTC7A ZNF658 WAPL SLC4A7 BRD1 XYLT2 SLC26A10P COXFA4 ACKR5 ARPP19 TBC1D22B FUT2 PIGB UBA6 MRPL37 UPK3BL1 PRAC1 RNF126 EFR3A EDAR SLX9 OLFM4 PABIR1
SETX RAB4A TWF1 COX11 UBE2J2 PRKACG DPY30 ZC3H13 KEAP1 USE1 CHST6 BSCL2 ABHD17A ARID1A MCM10 DPPA3 MAP1LC3B PTTG1 ZNF106 KLF5 DPH2 RAX2 C1orf74 TSC2 HAUS2
CCNC PITRM1 SUCO ARF1 DOLPP1 DLG5 EXT1 CHD8 USP19 FAHD2A WDR88 ILK FIS1 DNAJC13 MAD2L1BP SLC1A5 CYB5R4 DEPDC1 NAA40 HADHA CTU1 LOXL4 CYFIP1 LRRC75A ARRB1
FOXM1 CIROZ CR1L GDI2 TIPRL CEP55 CPAP IMPDH1 LSM14A UNC80 TAF1A SPTSSA TBC1D28 SETD5 TOMM6 MAP2K7 MEMO1 PA2G4 BRD2 BET1 CAMSAP2 RRAGA PIK3CA ELOF1 ARSA
PCDHGA7 MYL9 SNRPA SAMHD1 DDIT4 MGAT1 SNRPB2 DHRS7B KLHL12 GNG2 SCNN1D SRRD ZNF469 DET1 TRIP6 MRPS28 PRPF39 ATP6V0E1 FIG4 RELA DHX29 ACTR5 RRAGC SUPT20H ELP4
CDRT15P3 ACSL3 TBL1XR1 ERBB2 H4C3 SLC39A10 KCNJ4 ARHGAP9 RASSF5 MRPL22 DPH7 HNRNPUL2 MED24

Gene set: T3M-4
